S-(hydroxymethyl)glutathione dehydrogenase [NAD(P)+] activity
Mus musculus, Gene Ontology annotations

Catalysis of the reaction: S-(hydroxymethyl)glutathione + NAD(P)+ = S-formylglutathione + NAD(P)H + H+.

Identifier: GO:0051903
Parent terms: is a oxidoreductase activity, acting on the CH-OH group of donors, NAD or NADP as acceptor
Child terms with annotated genes: S-(hydroxymethyl)glutathione dehydrogenase (NADP+) activity (1); S-(hydroxymethyl)glutathione dehydrogenase (NAD+) activity (1)
Aspect: molecular function
Evidence codes: IBA biological aspect of ancestor; IEA electronic annotation; IMP mutant phenotype

Genes annotated directly (2):
- Adh5 (alcohol dehydrogenase 5 (class III), chi polypeptide): enables, IMP PMID:15919956; IEA; IBA
- Adh4 (alcohol dehydrogenase 4 (class II), pi polypeptide): enables, IBA
